Organism: Mus musculus
Source: miEAA, miRWalk GO mature

microRNAs (5):
mmu-let-7b-5p, mmu-miR-19b-3p, mmu-miR-26a-5p, mmu-miR-425-5p, mmu-miR-7b-5p

microRNA set: GO0006290 pyrimidine dimer repair
